# acetyl-CoA C-acyltransferase activity

Organism: Gallus gallus
Source: Gene Ontology annotations
Aspect: molecular function
Evidence codes: IBA biological aspect of ancestor; IEA electronic annotation; ISS sequence or structural similarity

Catalysis of the reaction: acyl-CoA + acetyl-CoA = CoA + 3-oxoacyl-CoA.

Genes annotated directly (4):
- ACAA1 (acetyl-CoA acyltransferase 1): enables, IEA; IBA
- ACAA2 (acetyl-CoA acyltransferase 2): enables, IEA
- HADHB (hydroxyacyl-CoA dehydrogenase/3-ketoacyl-CoA thiolase/enoyl-CoA hydratase (trifunctional protein), beta subunit): enables, IEA
- SCP2 (sterol carrier protein 2): enables, IEA; ISS

Further genes annotated to more specific terms (2):
- ACAT1 (acetyl-CoA acetyltransferase 1)
- ACAT2 (acetyl-CoA acetyltransferase 2)

Identifier: GO:0003988
Synonyms: 2-keto-acyl thiolase activity; 3-ketoacyl coenzyme A thiolase activity; 3-ketoacyl-CoA thiolase activity; 3-ketothiolase activity; acetoacetyl-CoA beta-ketothiolase activity; acetyl-CoA acyltransferase activity
Parent terms: is a acyltransferase activity, transferring groups other than amino-acyl groups
Child terms with annotated genes: acetyl-CoA C-acetyltransferase activity (5)
